Organism: Drosophila melanogaster
Source: Gene Ontology annotations
Aspect: biological process
Evidence codes: IMP mutant phenotype

Genes annotated directly (1):
- Girdin (girdin): involved in, IMP PMID:25968313

Further genes annotated to more specific terms (144):
- sqd (squid)
- veli (veli)
- apt (apontic)
- phtm (phantom)
- Vhl (von Hippel-Lindau)
- Shc (SHC-adaptor protein)
- Pak3 (Pak3)
- kay (kayak)
- rib (ribbon)
- Vav (Vav guanine nucleotide exchange factor)
- Hakai (hakai)
- btl (breathless)
- Septin1 (Septin 1)
- Ptpmeg2 (Protein tyrosine phosphatase Meg2)
- dome (domeless)
- kibra (kibra)
- Dhc64C (Dynein heavy chain 64C)
- CalpB (Calpain-B)
- mir-989 (mir-989 stem loop)
- Lar (Leukocyte-antigen-related-like)
- Egfr (Epidermal growth factor receptor)
- pnut (peanut)
- hh (hedgehog)
- Rab5 (Rab5)
- sgl (sugarless)
- baz (bazooka)
- upd1 (unpaired 1)
- ena (enabled)
- par-6 (par-6)
- Sos (Son of sevenless)
- kuz (kuzbanian)
- BicC (Bicaudal C)
- tsr (twinstar)
- Mhc (Myosin heavy chain)
- brn (brainiac)
- Dsor1 (Downstream of raf1)
- rhea (rhea)
- kug (kugelei)
- ab (abrupt)
- bbg (big bang)
- esg (escargot)
- Sec6 (Secretory 6)
- spi (spitz)
- LanB1 (LanB1)
- Cyfip (Cytoplasmic FMR1 interacting protein)
- aop (anterior open)
- mim (missing-in-metastasis)
- sr (stripe)
- tj (traffic jam)
- cnk (connector enhancer of ksr)
- CASK (CASK)
- egh (egghead)
- cindr (CIN85 and CD2AP related)
- Septin2 (Septin 2)
- Raf (Raf oncogene)
- nudE (nudE)
- stai (stathmin)
- cpb (capping protein beta)
- jing (jing)
- Sec15 (Secretory 15)
- par-1 (par-1)
- Diap1 (Death-associated inhibitor of apoptosis 1)
- sl (small wing)
- Lis-1 (Lissencephaly-1)
- dpp (decapentaplegic)
- Rala (Ras-like protein A)
- EcR (Ecdysone receptor)
- fz (frizzled)
- if (inflated)
- Cortactin (cortactin)
- twf (twinfilin)
- rols (rolling pebbles)
- csw (corkscrew)
- Ced-12 (Ced-12)
- bnl (branchless)
- spoon (spoonbill)
- slbo (slow border cells)
- Sin3A (Sin3A)
- drk (downstream of receptor kinase)
- Socs36E (Suppressor of cytokine signaling at 36E)
- RhoL (Rho-like)
- Cdc42 (Cell division cycle 42)
- dally (division abnormally delayed)
- Sec5 (Secretory 5)
- Sec8 (Secretory 8)
- Delta (delta)
- Rab7 (Rab7)
- GMF (Glia maturation factor)
- yki (yorkie)
- flr (flare)
- hpo (hippo)
- shi (shibire)
- sfl (sulfateless)
- shg (shotgun)
- 18w (18 wheeler)
- Rho1 (Rho1)
- awd (abnormal wing discs)
- rk (rickets)
- N (Notch)
- AdamTS-A (ADAM metallopeptidase with thrombospondin type 1 motif A)
- ksr (kinase suppressor of ras)
- Pvr (PDGF- and VEGF-receptor related)
- dysf (dysfusion)
- jar (jaguar)
- wts (warts)
- ex (expanded)
- sosie (sosie)
- Stam (Signal transducing adaptor molecule)
- stumps (stumps)
- dsh (dishevelled)
- usp (ultraspiracle)
- dlp (dally-like)
- bun (bunched)
- Mrtf (Myocardin-related transcription factor)
- Crk (Crk oncogene)
- Abi (Abelson interacting protein)
- sqh (spaghetti squash)
- kel (kelch)
- zip (zipper)
- tai (taiman)
- Pvf1 (PDGF- and VEGF-related factor 1)
- Dlg5 (Discs large 5)
- mbc (myoblast city)
- pnt (pointed)
- Vang (Van Gogh)
- Akt (Akt kinase)
- Ras85D (Ras oncogene at 85D)
- dop (drop out)
- Burs (Bursicon)
- kni (knirps)
- mys (myospheroid)
- Sdc (Syndecan)
- Rac1 (Rac1)
- shd (shade)
- Stat92E (Signal-transducer and activator of transcription protein at 92E)
- dor (deep orange)
- cup (cup)
- psidin (phagocyte signaling impaired)
- Rap1 (Rap1 GTPase)
- sli (slit)
- hop (hopscotch)
- Rab11 (Rab11)
- ru (roughoid)
- knrl (knirps-like)

GO term: epithelium migration
The process in which the population of cells that make up an epithelium undergo directed movement.
Identifier: GO:0090132
Parent terms: is a tissue migration
Child terms with annotated genes: epithelial cell migration (144)
